# tRNA(Ser) (uridine(44)-2'-O-ribose)-methyltransferase activity

Organism: Macaca mulatta
Source: Gene Ontology annotations
Aspect: molecular function
Evidence codes: IEA electronic annotation

Catalysis of the reaction: Catalysis of the reaction: S-adenosyl-L-methionine + uridine44 in tRNASer = 2'-O-methyluridine44 in tRNASer + H+ + S-adenosyl-L-homocysteine.

Genes annotated directly (1):
- TRMT44 (tRNA methyltransferase 44 homolog): enables, IEA

Identifier: GO:0141101
Synonyms: tRNA(Ser) (uracil(44)-2'-O-)-methyltransferase activity; tRNA(Ser) (uridine(44)-2'-O-)-methyltransferase activity
Parent terms: is a tRNA (uridine) methyltransferase activity
